ZNF552
Homo sapiens, Harmonizome dataset Pathway Commons Protein-Protein Interactions

zinc finger protein 552.  (NCBI Entrez Gene Database, 79818)

Link: http://www.ncbi.nlm.nih.gov/gene/79818
Set type: interacting protein
Association: protein-protein associations from low-throughput or high-throughput protein-protein interaction data
Measurement: association by data aggregation

Genes (108):
- LRIF1 (ligand dependent nuclear receptor interacting factor 1)
- CBX5 (chromobox 5)
- PRKACA (protein kinase cAMP-activated catalytic subunit alpha)
- RBBP7 (RB binding protein 7, chromatin remodeling factor)
- PMF1 (polyamine modulated factor 1)
- ZFP82 (ZFP82 zinc finger protein)
- ZNF195 (zinc finger protein 195)
- SGO1 (shugoshin 1)
- XRCC6 (X-ray repair cross complementing 6)
- ZNF8 (zinc finger protein 8)
- ZNF331 (zinc finger protein 331)
- CBX1 (chromobox 1)
- RPL26L1 (ribosomal protein L26 like 1)
- MIS12 (MIS12 kinetochore complex component)
- RPL26 (ribosomal protein L26)
- RBAK (RB associated KRAB zinc finger)
- ZNF462 (zinc finger protein 462)
- MAP7D3 (MAP7 domain containing 3)
- ZNF45 (zinc finger protein 45)
- ZNF324B (zinc finger protein 324B)
- CHD5 (chromodomain helicase DNA binding protein 5)
- SCAI (suppressor of cancer cell invasion)
- DDB1 (damage specific DNA binding protein 1)
- ZNF689 (zinc finger protein 689)
- KPNA4 (karyopherin subunit alpha 4)
- H4C6 (H4 clustered histone 6)
- PRKDC (protein kinase, DNA-activated, catalytic subunit)
- ZNF773 (zinc finger protein 773)
- CHAF1B (chromatin assembly factor 1 subunit B)
- SMG6 (SMG6 nonsense mediated mRNA decay factor)
- ZNF280D (zinc finger protein 280D)
- POGK (pogo transposable element derived with KRAB domain)
- SENP7 (SUMO specific peptidase 7)
- ZNF747 (zinc finger protein 747)
- CBX3 (chromobox 3)
- ZNF625 (zinc finger protein 625)
- ZNF324 (zinc finger protein 324)
- AHDC1 (AT-hook DNA binding motif containing 1)
- ZNF124 (zinc finger protein 124)
- ZNF264 (zinc finger protein 264)
- KPNA3 (karyopherin subunit alpha 3)
- ZNF283 (zinc finger protein 283)
- PRR14 (proline rich 14)
- ZMYM3 (zinc finger MYM-type containing 3)
- RCN2 (reticulocalbin 2)
- RCN1 (reticulocalbin 1)
- RPL5 (ribosomal protein L5)
- ZNF585A (zinc finger protein 585A)
- BCL7A (BAF chromatin remodeling complex subunit BCL7A)
- ZNF483 (zinc finger protein 483)
- IPO8 (importin 8)
- ADNP (activity dependent neuroprotector homeobox)
- SUV39H1 (SUV39H1 histone lysine methyltransferase)
- AURKB (aurora kinase B)
- ZNF16 (zinc finger protein 16)
- EHMT2 (euchromatic histone lysine methyltransferase 2)
- PPP2CA (protein phosphatase 2 catalytic subunit alpha)
- ZNF227 (zinc finger protein 227)
- ZNF620 (zinc finger protein 620)
- CHD4 (chromodomain helicase DNA binding protein 4)
- ZNF829 (zinc finger protein 829)
- SMARCA2 (SWI/SNF related BAF chromatin remodeling complex subunit ATPase 2)
- ACTL6A (actin like 6A)
- ZNF724 (zinc finger protein 724)
- KPNA2 (karyopherin subunit alpha 2)
- ZNF274 (zinc finger protein 274)
- EHMT1 (euchromatic histone lysine methyltransferase 1)
- ZNF518A (zinc finger protein 518A)
- PPP2R5A (protein phosphatase 2 regulatory subunit B'alpha)
- WIZ (WIZ zinc finger)
- ZNF250 (zinc finger protein 250)
- SMARCA4 (SWI/SNF related BAF chromatin remodeling complex subunit ATPase 4)
- ZNF585B (zinc finger protein 585B)
- SUV39H2 (SUV39H2 histone lysine methyltransferase)
- ZFP1 (ZFP1 zinc finger protein)
- CDCA8 (cell division cycle associated 8)
- ZNF649 (zinc finger protein 649)
- SUZ12 (SUZ12 polycomb repressive complex 2 subunit)
- MAU2 (MAU2 sister chromatid cohesion factor)
- ZNF566 (zinc finger protein 566)
- ZNF568 (zinc finger protein 568)
- CHAF1A (chromatin assembly factor 1 subunit A)
- ZNF569 (zinc finger protein 569)
- ZNF764 (zinc finger protein 764)
- TRIM28 (tripartite motif containing 28)
- H2AC7 (H2A clustered histone 7)
- NSL1 (NSL1 component of MIS12 kinetochore complex)
- POTEE (POTE ankyrin domain family member E)
- H3-4 (H3.4 histone, cluster member)
- NARF (nuclear prelamin A recognition factor)
- PPP2CB (protein phosphatase 2 catalytic subunit beta)
- PPP2R5E (protein phosphatase 2 regulatory subunit B'epsilon)
- ZNF670 (zinc finger protein 670)
- ZNF688 (zinc finger protein 688)
- CALU (calumenin)
- RBBP4 (RB binding protein 4, chromatin remodeling factor)
- C1QBP (complement C1q binding protein)
- DSN1 (DSN1 component of MIS12 kinetochore complex)
- INCENP (inner centromere protein)
- ZNF302 (zinc finger protein 302)
- RLF (RLF zinc finger)
- CHD3 (chromodomain helicase DNA binding protein 3)
- CHAMP1 (chromosome alignment maintaining phosphoprotein 1)
- TIMM50 (translocase of inner mitochondrial membrane 50)
- ATE1 (arginyltransferase 1)
- NIPBL (NIPBL cohesin loading factor)
- ZNF460 (zinc finger protein 460)
- POGZ (pogo transposable element derived with ZNF domain)
